GM2 gangliosidosis
Xenopus tropicalis, Alliance of Genome Resources disease annotations

A gangliosidosis that is characterized by excessive accumulation of ganglioside GM2 and related glycolipids in the lysosomes.

Identifier: DOID:3321
Synonyms: G(M2) Gangliosidoses; GM2 gangliosidose; GM2 gangliosidoses; GM>2< gangliosidosis
Parent terms: is a gangliosidosis
Child terms with annotated genes: Tay-Sachs disease (3); Sandhoff disease (1)
Evidence codes: IEA electronic annotation

Associated genes (3):
- gm2a (GM2 ganglioside activator): implicated via orthology, IEA based on GM2A (Hsa)
- LOC108644461 (ganglioside GM2 activator): implicated via orthology, IEA based on GM2A (Hsa)
- LOC116409696 (ganglioside GM2 activator-like): implicated via orthology, IEA based on GM2A (Hsa)

Further genes annotated to more specific terms (1):
- hexb (hexosaminidase B (beta polypeptide))
